Organism: Mus musculus
Source: SMPDB, Enrichment Map gene sets
Note: members projected from human orthologs

Genes (28):
Dbt, Hibch, Acadsb, Acat1, Oxct1, Dld, Acaa2, Acadm, Mccc1, Acads, Hmgcl, Hibadh, Echs1, Aldh6a1, Aldh2, Bcat1, Pccb, Auh, Mccc2, Abat, Bckdha, Bckdhb, Ivd, Pcca, Hsd17b10,
Acad8, Aox1, Hmgcs2

Pathway: 3-Hydroxyisobutyric Acid Dehydrogenase Deficiency
Identifier: SMP0000521
